Phenotype: decreased size of the pronephric kidney
Species: Xenopus laevis
Database: Xenbase phenotype annotations
Description: An abnormal reduction in the size of the pronephric kidney.
Identifier: XPO:0128109
Synonyms: abnormally small pronephric kidney

Genes whose perturbation gives this phenotype (3):
- cdknx.L (cyclin-dependent kinase inhibitor xic1 L homeolog): mRNA injection PMID:20539739
- invs.L (inversin L homeolog): morpholino injection PMID:21059920
- invs.S (inversin S homeolog): morpholino injection PMID:21059920
